Organism: Caenorhabditis elegans
Source: TF2DNA, genes with a predicted binding site upstream (part 2 of 3)

Predicted targets, continued:
F52C12.6, F52C6.3, F52C6.4, F52C9.3, F52D10.4, F52E1.17, F52E1.3, F52E1.5, F52F12.8, F52F12.9, F52G3.4, F52H2.1, F52H2.5, F52H3.6, F53A10.2, F53A2.1, F53A2.11, F53A2.9, F53A9.1, F53A9.3, F53A9.7, F53A9.9, F53B1.8, F53B1.9, F53B2.8,
F53B3.3, F53B3.6, F53B6.13, F53B6.4, F53B6.7, F53B7.4, F53C11.4, F53C11.5, F53C3.11, F53C3.5, F53C3.6, F53F10.1, F53F10.8, F53F4.1, F53F4.12, F53F4.15, F53F4.16, F53F4.7, F53G12.4, F53G12.9, F53G2.2, F53G2.8, F53H4.4, F53H8.3, F54B11.5,
F54B11.7, F54B3.1, F54B3.2, F54B8.1, F54B8.4, F54C1.8, F54C8.1, F54C8.6, F54C9.14, F54C9.7, F54C9.9, F54D1.1, F54D1.6, F54D10.4, F54D10.5, F54D10.9, F54D12.10, F54D12.9, F54D5.15, F54D5.2, F54D5.7, F54D8.6, F54E2.4, F54E2.5, F54E4.3,
F54E7.6, F54E7.9, F54F12.1, F54F12.2, F54F2.7, F54F7.10, F54F7.3, F54F7.6, F54F7.9, F54H12.2, F54H12.4, F54H12.7, F54H12.8, F55A11.1, F55A11.6, F55A11.7, F55A3.6, F55A4.3, F55A4.7, F55B11.2, F55B11.7, F55B12.10, F55C10.5, F55C12.2, F55C12.4,
F55C12.6, F55C5.10, F55C7.2, F55C9.11, F55C9.5, F55C9.6, F55D1.1, F55D10.4, F55D12.2, F55D12.5, F55D12.6, F55E10.1, F55E10.2, F55F3.4, F55F8.2, F55F8.3, F55F8.7, F55F8.8, F55G1.1, F55G11.1, F55G11.10, F55G11.7, F55G11.8, F55G7.1, F55G7.4,
F55G7.5, F55H12.3, F55H12.4, F55H12.7, F55H2.8, F56A11.5, F56A11.7, F56A4.10, F56A4.11, F56A4.2, F56A6.5, F56A8.5, F56A8.8, F56A8.9, F56B6.6, F56C11.3, F56C3.10, F56C3.3, F56C3.5, F56C3.7, F56C3.8, F56C3.9, F56C4.2, F56D3.1, F56D5.3,
F56D5.6, F56D5.9, F56D6.12, F56D6.14, F56F10.2, F56G4.7, F56H1.10, F56H11.2, F56H11.6, F56H6.4, F56H6.7, F56H6.9, F56H9.2, F56H9.6, F56H9.8, F57A10.4, F57A8.10, F57B1.1, F57B1.5, F57B1.8, F57B1.9, F57B9.1, F57B9.3, F57C12.2, F57C12.6,
F57C2.4, F57C9.4, F57E7.2, F57E7.4, F57F5.3, F57G4.1, F57G4.10, F57G4.11, F57G9.3, F58A3.3, F58A4.1, F58A4.2, F58A6.5, F58B3.4, F58B4.2, F58B4.5, F58D2.4, F58D5.2, F58D5.5, F58D5.9, F58E1.13, F58E2.2, F58E6.11, F58E6.13, F58E6.5,
F58F12.2, F58F6.5, F58F9.10, F58F9.11, F58F9.6, F58F9.9, F58G1.13, F58G1.8, F58G1.9, F58G6.3, F58H1.2, F58H1.6, F58H1.7, F58H1.8, F59A1.12, F59A2.2, F59A2.5, F59A3.10, F59A3.7, F59A6.10, F59A6.11, F59A6.3, F59A7.11, F59A7.12, F59A7.2,
F59A7.5, F59A7.7, F59B1.6, F59B10.3, F59B10.6, F59B2.15, F59B2.8, F59B2.9, F59C6.12, F59D12.2, F59D12.3, F59E11.2, F59E11.6, F59E11.7, F59E12.1, F59E12.3, F59E12.8, F59F5.3, F59F5.4, F59F5.7, faah-1, faah-5, fahd-1, famh-136, famh-161,
far-4, far-5, farl-11, fars-1, fars-2, fars-3, fask-1, fasn-1, fat-2, fat-3, fat-7, fbf-1, fbf-2, fbl-1, fbn-1, fbxa-10, fbxa-100, fbxa-102, fbxa-104, fbxa-105, fbxa-106, fbxa-11, fbxa-111, fbxa-113, fbxa-114,
fbxa-115, fbxa-12, fbxa-127, fbxa-128, fbxa-136, fbxa-137, fbxa-138, fbxa-139, fbxa-140, fbxa-141, fbxa-142, fbxa-144, fbxa-149, fbxa-15, fbxa-150, fbxa-151, fbxa-152, fbxa-153, fbxa-163, fbxa-164, fbxa-168, fbxa-169, fbxa-17, fbxa-171, fbxa-172,
fbxa-179, fbxa-182, fbxa-183, fbxa-184, fbxa-188, fbxa-189, fbxa-190, fbxa-192, fbxa-194, fbxa-195, fbxa-20, fbxa-211, fbxa-214, fbxa-215, fbxa-222, fbxa-23, fbxa-25, fbxa-26, fbxa-27, fbxa-28, fbxa-3, fbxa-30, fbxa-32, fbxa-37, fbxa-4,
fbxa-42, fbxa-43, fbxa-48, fbxa-52, fbxa-53, fbxa-57, fbxa-59, fbxa-6, fbxa-67, fbxa-7, fbxa-73, fbxa-76, fbxa-77, fbxa-78, fbxa-79, fbxa-81, fbxa-83, fbxa-84, fbxa-85, fbxa-86, fbxa-91, fbxa-92, fbxa-96, fbxb-101, fbxb-104,
fbxb-105, fbxb-107, fbxb-108, fbxb-111, fbxb-112, fbxb-114, fbxb-116, fbxb-12, fbxb-14, fbxb-17, fbxb-2, fbxb-21, fbxb-24, fbxb-29, fbxb-32, fbxb-36, fbxb-39, fbxb-41, fbxb-42, fbxb-43, fbxb-44, fbxb-49, fbxb-5, fbxb-50, fbxb-51,
fbxb-52, fbxb-55, fbxb-58, fbxb-59, fbxb-6, fbxb-61, fbxb-62, fbxb-63, fbxb-65, fbxb-66, fbxb-67, fbxb-68, fbxb-69, fbxb-71, fbxb-72, fbxb-76, fbxb-77, fbxb-78, fbxb-79, fbxb-80, fbxb-87, fbxb-88, fbxb-90, fbxb-92, fbxb-95,
fbxc-14, fbxc-15, fbxc-16, fbxc-17, fbxc-19, fbxc-22, fbxc-23, fbxc-24, fbxc-27, fbxc-28, fbxc-29, fbxc-31, fbxc-32, fbxc-33, fbxc-35, fbxc-37, fbxc-39, fbxc-42, fbxc-43, fbxc-50, fbxc-51, fbxc-53, fbxc-54, fbxc-58, fbxc-7,
fbxl-1, fbxl-3, fbxl-4, fce-1, fcp-1, fdgt-2, fdx-2, fecl-1, feh-1, fem-1, fem-2, fezf-1, fhip-1, fhod-1, fib-1, fic-1, figo-1, fil-2, fip-1, fip-3, fip-4, fip-7, fipp-1, fipr-13, fipr-14,
fipr-16, fipr-2, fipr-22, fipr-24, fipr-26, fipr-28, fipr-29, fipr-4, fipr-5, fipr-6, fipr-8, fkb-7, fkh-10, fkh-2, fkh-8, fkh-9, flap-1, flh-2, fln-2, flor-1, flp-1, flp-13, flp-16, flp-20, flp-21,
flp-22, flp-24, flp-25, flp-28, flp-3, flp-32, flp-34, flp-6, flp-9, flr-1, fmil-1, fmo-1, fmo-3, fmo-4, fndc-1, fnta-1, folt-2, fpn-1.1, fpn-1.2, fpn-1.3, fre-1, frh-1, frm-1, frm-3, frm-5.1,
frm-5.2, frm-7, frpr-1, frpr-10, frpr-12, frpr-13, frpr-14, frpr-16, frpr-18, frpr-21, frpr-3, frpr-4, frpr-5, frpr-9, fshr-1, fsn-1, ftn-2, fubl-1, fum-1, fut-1, fut-3, fut-5, fut-6, fut-8, fzo-1,
gad-1, gadr-6, galt-1, gap-2, gar-2, gar-3, gasr-8, gba-1, gba-3, gbb-2, gbh-2, gcc-2, gck-1, gck-2, gck-3, gck-4, gcl-1, gcna-1, gcp-2.1, gcp-2.2, gcp-2.3, gcy-1, gcy-11, gcy-12, gcy-14,
gcy-17, gcy-2, gcy-20, gcy-21, gcy-22, gcy-28, gcy-29, gcy-33, gcy-35, gcy-4, gcy-5, gcy-6, gcy-9, gei-1, gei-18, gei-6, gen-1, gex-4, gex-5, gfat-1, gfrp-1, gid-2, gip-2, gipc-2, gkow-1,
gla-3, glam-1, glam-3, glam-5, glb-10, glb-12, glb-13, glb-17, glb-19, glb-2, glb-21, glb-23, glb-26, glb-28, glb-29, glb-30, glb-32, glb-5, glc-1, glc-2, glc-3, glct-4, gldi-1, gldi-11, gldi-2,
gldi-4, gldi-9, gldr-2, glf-1, glh-2, glh-3, gln-2, gln-6, glna-2, glo-3, glod-4, glr-10, glr-2, glr-3, glr-5, glr-7, glr-8, glr-9, glrx-10, glrx-21, glrx-3, glrx-5, gls-1, glt-1, glt-4,
glt-5, glt-6, glt-7, gly-10, gly-13, gly-14, gly-15, gly-17, gly-18, gly-19, gly-20, gly-21, gly-3, gly-7, gmap-2, gmap-3, gmd-2, gmeb-1, gmeb-2, gmeb-3, gmn-1, gmpr-1, gmps-1, gna-2, gnrr-4,
gnrr-7, gogo-1, golg-2, golg-5, gop-1, gop-3, gos-28, gpa-12, gpa-14, gpa-15, gpa-4, gpa-6, gpaa-1, gpap-1, gpd-2, gpdh-3, gphr-1, gpla-1, gplb-1, gpr-158, gpr-2, gpx-1, gpx-4, gras-1, grd-10,
grd-13, grd-15, grd-2, grd-8, grdn-1, grh-1, grk-1, grl-1, grl-11, grl-13, grl-14, grl-18, grl-21, grl-22, grl-25, grl-29, grl-31, grl-5, grl-8, grld-1, gro-1, grp-1, grwd-1, gskl-2, gsp-1,
gsp-4, gst-1, gst-12, gst-13, gst-14, gst-15, gst-16, gst-19, gst-21, gst-22, gst-23, gst-24, gst-28, gst-29, gst-3, gst-34, gst-37, gst-38, gst-39, gst-43, gtap-1, gtap-2, gtbp-1, gtf-2A2, gtf-2H1,
gtf-2H2C, gtl-2, gtnt-10, gtnt-12, gtnt-15, gtnt-16, gtnt-18, gtnt-19, gtnt-2, gtnt-24, gtnt-26, gtnt-27, gtnt-38, gtnt-39, gtnt-4, gtnt-42, gtnt-44, gtnt-48, gtnt-5, gtnt-50, gtnt-52, gtnt-54, gtnt-56, gtnt-8, gtnt-9,
gtr-1, guk-1, gur-5, gut-2, gyf-1, gyg-1, H01G02.1, H01G02.4, H01M10.2, H02F09.2, H02F09.3, H03A11.2, H03E18.2, H03G16.1, H03G16.5, H04D03.2, H04M03.12, H05L14.1, H05L14.2, H06A10.1, H08J11.2, H08J19.1, H09F14.1, H10D18.1, H10D18.5,
H10D18.6, H11E01.2, H12D21.10, H12D21.3, H12D21.6, H12I13.3, H12I13.6, H12I19.115, H12I19.116, H12I19.8, H13N06.2, H13N06.7, H14N18.2, H16D19.3, H17B01.2, H19J13.2, H20E11.1, H20E11.2, H20E11.3, H20J04.1, H20J04.6, H23L24.1, H23N18.6, H25K10.2, H25K10.4,
H29C22.1, H31B20.1, H31B20.2, H31G24.1, H31G24.3, H34I24.2, H35B03.2, H37A05.2, H37A05.4, H38K22.7, H39E23.2, H40L08.1, H40L08.2, H41C03.2, H41C03.3, H43I07.1, haao-1, hach-1, haf-6, haf-7, haf-9, ham-1, ham-2, hap-1, har-1,
har-2, hars-1, hasp-1, hasp-2, hbl-1, hcf-1, hcp-1, hcp-2, hcp-6, hda-1, hda-10, hda-2, hda-3, hda-4, hdl-1, heh-1, helq-1, henn-1, her-1, herd-1, hgap-2, hgo-1, hgrs-1, hhat-1, hhat-2,
hic-1, hid-1, hif-1, hil-4, hil-7, hil-8, him-1, him-17, him-19, him-4, him-8, hint-1, hint-3, hip-1, his-1, his-10, his-11, his-13, his-14, his-16, his-2, his-25, his-26, his-34, his-35,
his-41, his-48, his-61, his-62, his-69, his-73, his-74, his-9, hizr-1, hlb-1, hlh-1, hlh-13, hlh-14, hlh-15, hlh-19, hlh-2, hlh-25, hlh-26, hlh-28, hlh-29, hlh-32, hlh-33, hlh-4, hmg-12, hmg-4,
hmg-5, hmp-1, hmr-1, hog-1, hot-2, hot-4, hot-6, hot-8, hot-9, hpo-11, hpo-15, hpo-2, hpo-25, hpo-26, hpo-27, hpo-32, hpo-33, hpo-36, hpo-37, hpo-38, hpo-39, hpo-40, hpo-6, hpo-9, hpx-2,
hrde-1, hrde-2, hrde-4, hrdl-1, hrg-11.4, hrg-14, hrg-5, hrg-6, hrg-7, hrpa-2, hrpc-1, hrpf-1, hrpf-2, hrpk-1, hrpl-1, hrpr-1, hrpu-2, hsd-1, hsd-2, hsf-2, hsp-110, hsp-12.2, hsp-12.3, hsp-16.1, hsp-16.11,
hsp-16.20, hsp-16.48, hsp-16.49, hsp-17, hsp-25, hsp-70, hst-1, hst-3.1, hst-3.2, htip-2, htp-2, htp-3, htt-1, hum-1, hum-4, hum-6, hxk-1, hyl-1, hyls-1, idpa-3, idpb-2, idpb-4, idpb-5, idpc-2, idpc-3,
idpc-4, idpp-13, idpp-16, idpp-5, idpp-9, ifa-3, ifas-1, ifd-2, ife-1, ife-3, iffb-1, ifg-1, ift-20, ift-74, ifta-2, ify-1, igdb-1, igdb-3, igeg-1, igeg-2, iglr-2, ikb-1, ile-1, ilkp-1, ilys-3,
ima-2, imb-1, imb-3, immt-2, imp-1, ina-1, inft-2, ing-3, inpp-1, inpp-5K, ins-1, ins-11, ins-12, ins-13, ins-18, ins-19, ins-21, ins-22, ins-28, ins-29, ins-3, ins-31, ins-32, ins-35, ins-38,
ins-39, ints-1, ints-8, inx-10, inx-11, inx-12, inx-17, inx-18, inx-21, inx-5, ipgm-1, ipla-2, ipla-3, ipla-5, ipla-7, ipmk-1, ippk-1, irg-1, irg-2, irg-3, irg-4, irg-6, irg-7, irk-1, irld-12,
irld-13, irld-14, irld-15, irld-16, irld-17, irld-19, irld-2, irld-20, irld-21, irld-22, irld-23, irld-24, irld-27, irld-28, irld-29, irld-3, irld-30, irld-38, irld-39, irld-40, irld-41, irld-42, irld-46, irld-50, irld-52,
irld-57, irld-59, irld-61, irld-63, irld-64, irld-65, irld-66, irld-67, irld-8, irx-1, iscu-1, isp-1, istr-1, itm-2, itr-1, itsn-1, jac-1, JC8.4, JC8.7, jip-1, jmjd-2, jmjd-3.1, jmjd-3.2, jmjd-3.3, jmjd-5,
josd-1, jun-1, K01A12.2, K01A2.6, K01A6.8, K01C8.2, K01D12.5, K01D12.8, K01D12.9, K01F9.2, K01G12.3, K01G5.10, K01H12.4, K02A2.5, K02B2.6, K02B7.3, K02B9.3, K02C4.5, K02D10.4, K02D10.8, K02D3.1, K02D3.2, K02E10.4, K02E10.7, K02E11.10,
K02E11.6, K02E11.7, K02E2.1, K02E2.7, K02E7.4, K02E7.6, K02E7.7, K02F3.2, K02F6.6, K02H11.9, K03A11.1, K03B4.2, K03B4.6, K03B4.8, K03B8.11, K03B8.14, K03B8.4, K03D7.9, K03H1.13, K03H1.9, K03H6.4, K03H6.5, K03H9.1, K03H9.3, K04A8.1,
K04A8.10, K04B12.2, K04C2.2, K04C2.5, K04C2.7, K04C2.8, K04D7.6, K04E7.1, K04F1.1, K04F1.8, K04F1.9, K04F10.2, K04F10.3, K04F10.7, K04G2.4, K04G2.7, K04G7.1, K04H4.5, K04H8.2, K04H8.3, K05B2.4, K05C4.3, K05C4.4, K05C4.5, K05C4.7,
K05D4.9, K05F1.6, K05F1.8, K05F6.10, K05F6.8, K05G3.1, K05G3.2, K06A1.2, K06A4.10, K06A4.2, K06A4.6, K06B4.4, K06B9.2, K06G5.3, K06H6.1, K06H7.1, K06H7.2, K06H7.7, K07A1.1, K07A1.10, K07A1.17, K07A1.20, K07A1.3, K07A1.4, K07A1.5,
K07A12.5, K07B1.7, K07C11.10, K07C5.2, K07C5.3, K07D4.2, K07D4.6, K07E3.1, K07E3.2, K07E3.9, K07E8.1, K07F5.14, K07F5.15, K07F5.16, K07G5.4, K07G5.5, K07G6.1, K07H8.12, K07H8.2, K07H8.8, K07H8.9, K08B12.3, K08B4.5, K08B5.2, K08C7.6,
K08C9.10, K08C9.6, K08C9.7, K08C9.9, K08D12.3, K08D8.10, K08D8.12, K08D8.2, K08D8.3, K08D8.5, K08D8.9, K08D9.5, K08E4.3, K08E4.8, K08E7.4, K08E7.5, K08E7.6, K08E7.8, K08F11.1, K08F4.12, K08F4.3, K08F4.5, K08F9.1, K08F9.4, K08H2.2,
K08H2.4, K08H2.7, K09A9.8, K09B11.4, K09B11.5, K09C4.1, K09C4.10, K09C4.2, K09C4.4, K09C4.5, K09C4.6, K09C4.7, K09C6.3, K09C6.6, K09C6.9, K09C8.2, K09C8.7, K09C8.8, K09D9.1, K09D9.11, K09D9.12, K09D9.3, K09E2.2, K09E3.4, K09E9.4,
K09F5.1, K09F5.4, K09F6.10, K09F6.6, K09F6.7, K09G1.3, K09H11.15, K09H11.4, K09H11.5, K09H11.6, K10B2.4, K10B3.1, K10B4.1, K10C2.8, K10C3.4, K10C3.5, K10C8.4, K10C9.1, K10C9.4, K10C9.7, K10D11.4, K10D11.5, K10D11.7, K10D3.6, K10D3.8,
K10D6.4, K10G4.10, K10G4.3, K10G4.5, K10G6.5, K10G6.9, K10H10.5, K10H10.6, K10H10.9, K11C4.1, K11C4.2, K11D12.12, K11D12.6, K11D2.4, K11E4.1, K11E8.7, K11G9.5, K11H12.10, K11H12.11, K11H12.3, K11H12.4, K11H12.9, K11H3.2, K11H3.4, K11H3.8,
K12B6.11, K12B6.6, K12B6.8, K12C11.1, K12C11.5, K12C11.6, K12D12.4, K12D12.5, K12H4.7, K12H6.2, kal-1, kbp-2, kbrl-1, kcc-1, kcc-2, kcmf-1, kcnl-3, kcnl-4, kel-10, kel-20, kel-3, kgb-1, kin-15, kin-16, kin-18,
kin-2, kin-21, kin-29, kin-3, kin-30, kin-31, kin-33, kin-34, kin-4, klc-1, kle-2, klf-2, klf-3, klp-11, klp-12, klp-16, klp-3, klp-6, klu-1, klu-2, kmo-1, kmo-2, knl-1, kola-4, krr-1,
kup-1, kvs-1, kxd-1, kynu-1, lab-1, lact-4, lact-6, lact-8, lact-9, lad-2, laf-1, lam-2, lam-3, larp-1, lbp-4, lbp-5, lbp-7, lbp-8, lec-10, lec-11, lec-3, lect-2, lelo-2, let-2, let-23,
let-268, let-363, let-391, let-4, let-418, let-607, let-653, let-711, let-716, let-721, let-756, lev-10, lev-8, lex-1, lgc-11, lgc-14, lgc-15, lgc-16, lgc-17, lgc-19, lgc-20, lgc-21, lgc-23, lgc-24, lgc-25,
lgc-29, lgc-33, lgc-35, lgc-36, lgc-37, lgc-39, lgc-41, lgc-42, lgc-46, lgc-47, lgc-48, lgc-49, lgc-54, lgc-58, lgc-6, lgc-8, lge-1, lgmn-1, lgx-1, lhgd-1, lhpp-1, lid-1, lido-11, lido-14, lido-3,
lido-4, lido-5, lido-6, lido-9, lim-4, lim-9, lin-1, lin-10, lin-12, lin-15A, lin-22, lin-23, lin-28, lin-29, lin-31, lin-33, lin-41, lin-42, lin-44, lin-48, lin-49, lin-53, lin-54, lin-59, lin-61,
lin-66, linc-1, linc-114, linc-29, lip-1, lipl-3, lipl-4, lipl-6, lips-10, lips-12, lips-14, lips-15, lips-16, lips-17, lips-2, lips-7, lips-9, lir-1, lir-3, lmd-5, lmtr-3, lnkn-1, lntl-1, lon-3, lon-8,
lov-1, lpd-2, lpd-8, lpd-9, lpin-1, lpl-1, lpr-1, lpr-3, lpr-5, lrch-1, lron-1, lron-10, lron-11, lron-14, lron-3, lron-4, lron-7, lron-8, lsd-1, lsm-1, lst-5, lst-6, lsy-22, lurp-2, lurp-4,
lys-10, lys-6, lys-7, lys-8, lyst-1, M01A8.1, M01B2.13, M01D7.1, M01F1.4, M01F1.8, M01G12.10, M01G12.7, M01G12.9, M01H9.4, M02A10.1, M02B1.3, M02B1.4, M02B7.2, M02D8.7, M03A1.3, M03A1.8, M03A8.3, M03B6.1, M03B6.4, M03B6.5,
M03C11.6, M03C11.9, M03E7.1, M03E7.2, M03F4.4, M03F4.6, M03F8.6, M03F8.7, M04C3.5, M04C9.3, M04D5.1, M04D8.8, M04F3.5, M04G7.1, M04G7.2, M05D6.5, M05D6.8, M106.2, M106.3, M106.7, M106.8, M110.10, M116.1, M116.5, M117.1,
M117.4, M142.5, M142.8, M151.1, M151.2, M151.9, M162.15, M162.5, M163.1, M163.10, M163.11, M163.5, M163.6, M163.7, M163.8, M163.9, M176.10, M176.5, M18.3, M195.2, M199.134, M199.7, M199.9, M28.2, M28.4,
M28.8, M28.9, M57.1, M57.3, M6.11, M60.4, M60.7, M7.12, M7.8, M70.2, M70.3, M70.5, M79.2, M88.3, M88.4, maa-1, mab-20, mab-23, mab-31, mab-7, madd-3, madf-5, mag-1, magi-1, magu-2,
magu-3, mam-1, mam-4, mam-5, mam-6, mam-7, manf-1, mans-3, mans-4, maph-1.1, maph-9, marb-1, marc-1, marc-2, mars-1, mask-1, mat-1, mat-3, math-10, math-13, math-14, math-15, math-17, math-18, math-19,
math-2, math-21, math-25, math-26, math-27, math-31, math-32, math-33, math-41, math-44, math-46, math-50, math-7, math-8, mau-2, mau-8, max-1, max-2, mbd-2, mbk-1, mboa-4, mboa-5, mbr-1, mbtr-1, mbug-1,
mca-2, mcm-5, mcp-1, mct-1, mct-2, mct-3, mct-5, mdf-1, mdh-2, mdmh-35, mdss-1, mdt-15, mdt-22, mdt-30, mdt-31, mec-10, mec-18, mec-5, mec-6, mec-7, mec-8, mec-9, mecr-2, med-1, med-2,
mef-2, meg-2, mei-1, mei-2, mek-1, mek-2, mel-26, mel-28, mel-32, melo-2, melo-3, memb-2, memi-1, memi-2, memi-3, men-1, mes-3, mes-4, mesp-1, met-2, metl-17, metl-5, mett-10, mex-1, mfap-1,
mfb-1, mff-1, mff-2, mfsd-11, mfsd-13.1, mfsd-13.2, mfsd-6, mics-1, mif-3, mig-1, mig-10, mig-13, mig-17, mig-18, mig-2, mig-32, mig-5, mihp-1, mihp-2, mina-1, mir-8199, miro-2, mix-1, miz-1, mks-2,
mks-6, mksr-1, mlc-6, mlc-7, mlck-1, mlh-1, mlt-11, mlt-4, mlt-7, mltn-10, mltn-13, mltn-4, mltn-5, mma-1, mmaa-1, mmab-1, mmcm-1, mnat-1, mnk-1, mnr-1, moc-1, moc-5, mod-5, moe-3, mog-4,
mog-5, mog-7, mogs-1, mon-2, mop-25.3, morc-1, mpk-1, mppe-1, mps-2, mps-3, mps-4, mpst-1, mpst-5, mpst-6, mpz-3, mpz-5, mpz-6, mre-11, mrg-1, mrp-1, mrp-3, mrp-6, mrp-8, mrpl-12, mrpl-13,
mrpl-16, mrpl-17, mrpl-18, mrpl-2, mrpl-23, mrpl-24, mrpl-30, mrpl-34, mrpl-35, mrpl-39, mrpl-44, mrpl-46, mrpl-47, mrpl-49, mrpl-51, mrpl-55, mrpl-9, mrps-14, mrps-15, mrps-17, mrps-18.C, mrps-18A, mrps-18C, mrps-2, mrps-21,
mrps-22, mrps-24, mrps-25, mrps-26, mrps-5, mrps-6, mrps-9, msa-1, msd-1, msd-3, msd-4, msh-4, msp-10, msp-142, msp-36, msp-38, msp-40, msp-49, msp-50, msp-63, msp-74, msp-76, msp-79, msrp-3, msrp-4,
msrp-5, msrp-6, mtcl-1, mtcu-1, mtd-1, mthf-1, mtm-10, mtm-9, mtre-1, mtrf-1L, mtss-1, mtx-2, mua-3, mua-6, mup-4, mus-81, mut-15, mutd-1, mvb-12, myo-1, mys-4, nab-1, nabp-1, nac-1, nadk-1,
nadk-2, nape-2, nas-1, nas-12, nas-14, nas-17, nas-18, nas-20, nas-21, nas-23, nas-24, nas-25, nas-27, nas-28, nas-29, nas-3, nas-30, nas-38, nas-4, nas-5, nas-7, nas-8, nas-9, natb-1, natc-1,
ncbp-1, nccd-1, nck-1, ncr-1, ncs-1, ncs-2, ncs-4, ncs-5, ncs-7, ncx-10, ncx-5, ncx-8, ncx-9, ndab-1, ndc-80, ndnf-1, ndua-12, ndua-8, ndub-11, ndub-6, nduc-2, nduf-11, nduf-5, nduv-2, ndx-2,
ndx-6, ndx-7, ndx-9, neg-1, nekl-3, nekl-4, nemt-1, nep-1, nep-12, nep-13, nep-14, nep-15, nep-17, nep-21, nep-3, nep-4, nep-5, nex-2, nex-4, nfi-1, nfki-1, nfs-1, nft-1, nfyb-1, ngat-1,
nhj-1, nhr-100, nhr-101, nhr-104, nhr-105, nhr-108, nhr-109, nhr-113, nhr-114, nhr-121, nhr-122, nhr-125, nhr-127, nhr-128, nhr-130, nhr-135, nhr-139, nhr-140, nhr-141, nhr-143, nhr-145, nhr-149, nhr-154, nhr-157, nhr-158,
nhr-161, nhr-162, nhr-163, nhr-164, nhr-168, nhr-169, nhr-17, nhr-170, nhr-172, nhr-174, nhr-18, nhr-180, nhr-182, nhr-186, nhr-187, nhr-188, nhr-189, nhr-19, nhr-190, nhr-192, nhr-195, nhr-196, nhr-197, nhr-199, nhr-2,
nhr-206, nhr-207, nhr-21, nhr-210, nhr-211, nhr-213, nhr-214, nhr-217, nhr-220, nhr-223, nhr-227, nhr-228, nhr-229, nhr-23, nhr-230, nhr-232, nhr-236, nhr-242, nhr-243, nhr-246, nhr-247, nhr-249, nhr-25, nhr-250, nhr-253,
nhr-254, nhr-255, nhr-256, nhr-259, nhr-26, nhr-261, nhr-265, nhr-268, nhr-269, nhr-27, nhr-272, nhr-276, nhr-281, nhr-283, nhr-285, nhr-286, nhr-290, nhr-3, nhr-30, nhr-37, nhr-38, nhr-39, nhr-42, nhr-44, nhr-46,
nhr-47, nhr-48, nhr-50, nhr-52, nhr-53, nhr-59, nhr-6, nhr-61, nhr-62, nhr-63, nhr-65, nhr-66, nhr-69, nhr-7, nhr-70, nhr-71, nhr-72, nhr-73, nhr-76, nhr-77, nhr-79, nhr-84, nhr-85, nhr-88, nhr-89,
nhr-9, nhr-90, nhr-91, nhr-95, nhr-96, nhr-98, nhr-99, nhx-1, nhx-5, nhx-6, nid-1, nipi-4, nkat-1, nkb-3, nkcc-1, nlf-1, nlg-1, nlp-10, nlp-101, nlp-119, nlp-14, nlp-15, nlp-19, nlp-22, nlp-25,
nlp-29, nlp-3, nlp-34, nlp-35, nlp-36, nlp-39, nlp-41, nlp-45, nlp-46, nlp-47, nlp-48, nlp-52, nlp-55, nlp-56, nlp-6, nlp-60, nlp-61, nlp-62, nlp-66, nlp-71, nlp-78, nlp-8, nlp-89, nlp-9, nlr-1,
nlt-1, nmad-1, nmgp-1, nmr-2, nmrk-1, nmur-1, nmy-2, nmy-3, noa-1, noah-2, nob-1, noca-2, nop-1, nos-3, npax-2, npax-4, nphp-1, npl-4.1, npl-4.2, npp-12, npp-18, npp-21, npp-22, npp-23, npp-24,
npp-6, npp-9, npr-14, npr-18, npr-20, npr-22, npr-23, npr-25, npr-27, npr-28, npr-29, npr-31, npr-32, npr-34, npr-35, npr-38, npr-42, npr-43, npr-45, npr-5, npr-6, npr-7, npr-8, npr-9, nprl-3,
nra-2, nra-4, nrde-2, nrde-3, nrfl-1, nrps-1, nrsn-1, nse-1, nsf-1, nspa-9, nspb-12, nspb-4, nspb-7, nspb-8, nspb-9, nspd-1, nspd-10, nspd-2, nspd-4, nspd-8, nspe-1, nspe-2, nspe-5, nspe-8, nspf-1,
nspf-2, nspf-3, nspg-3, nspg-4, nspg-5, nspg-6, nspg-7.2, nspg-8, nsph-1.1, nsph-1.2, nsph-4.1, nsph-4.2, nssp-1, nssp-20, nssp-21, nssp-23, nssp-24, nssp-29, nssp-35, nssp-37, nssp-41, nssp-44, nssp-45, nssp-48, nssp-49,
nssp-5, nssp-55, nssp-56, nssp-59, nssp-62, nssp-63, nssp-64, nssp-65, nssp-66, nssp-67, nssp-70, nssp-73, nssp-74, nssp-76, nssp-8, nssp-80, nssp-81, nssp-82, nssp-83, nst-1, nstp-10, nstp-2, nstp-5, nstp-7, nstp-9,
nsun-1, nsun-5, nsy-7, nta-1, ntc-1, nte-1, nth-1, ntl-9, ntr-1, nuaf-1, nuaf-3, nuaf-7, nuc-1, nucl-1, nud-1, nud-2, num-1, nuo-1, nuo-3, nuo-4, nuo-5, nuo-6, nxnr-1, nyn-2, nyn-3,
oac-11, oac-12, oac-13, oac-19, oac-24, oac-26, oac-29, oac-3, oac-30, oac-31, oac-32, oac-34, oac-38, oac-41, oac-42, oac-43, oac-44, oac-45, oac-48, oac-53, oac-54, oac-6, oac-60, oac-7, oaz-1,
obr-2, obr-4, ocr-1, ocr-2, odd-1, odr-1, odr-3, odr-4, oef-1, ogdh-1, ogdh-2, ogr-2, ogt-1, oig-2, old-1, old-2, olrn-1, oma-2, ooc-3, ooc-5, oops-1, orai-1, osgn-1, osm-10, osm-8,
osm-9, ost-1, osta-2, osta-3, ostf-4, otpl-2, otpl-3, otpl-4, otub-3, pab-2, pac-1, pacl-1, pacs-1, pad-1, pad-2, pag-3, pak-1, pal-1, pals-14, pals-15, pals-17, pals-19, pals-2, pals-24, pals-28,
pals-3, pals-30, pals-32, pals-36, pals-37, pals-4, pals-6, pals-8, pals-9, pam-1, paml-1, paml-2, pamn-1, pan-1, panl-2, pap-3, papl-1, par-3, parg-2, parn-1, parp-1, parp-2, pars-1, pas-2, pas-3,
pas-5, pas-7, pash-1, pat-12, pat-6, pat-9, pax-3, pbo-4, pbs-1, pbs-4, pbs-5, pbs-7, pcbd-1, pcdr-1, pcf-11, pch-2, pck-2, pcp-3, pcp-5, pcrg-1, pct-1, pdcd-2, pde-1, pde-3, pde-5,
pdf-1, pdf-2, pdfr-1, pdi-1, pdk-1, pdl-1, pdpr-1, pdr-1, pdtf-1, pef-1, pei-2, pen-2, penr-1, perm-1, perm-4, pes-1, pes-10, pes-23, pes-5, pes-8, pfas-1, pfd-5, pfk-1.1, pfn-2, pgap-1,
pgap-3, pges-2, pgl-2, pgl-3, pgm-1, pgm-3, pgp-11, pgp-13, pgp-2, pgp-4, pgp-5, pgp-6, pgph-2, pha-1, phat-2, phat-4, phat-5, phat-7, phdh-1, phf-10, phf-14, phf-30, phf-32, phf-33, phg-1,
phka-1, phkb-1, phkg-1, pho-11, pho-13, pho-6, pho-9, phy-2, picc-1, pid-1, pid-4, pid-5, piga-1, pigk-1, pigl-1, pigm-1, pign-1, pigo-1, pigq-1, pigt-1, pigu-1, pigx-1, pik-1, pipp-4P, pir-2,
pitr-3, pitr-5, pitr-6, pix-1, pkal-1, pkc-1, pkc-2, pkc-3, pkg-2, pkhm-2, pks-1, plc-2, plc-3, plc-4, plg-1, plk-1, pll-1, plpp-1.3, plr-1, plrg-1, plst-1, plx-1, plx-2, pmk-1, pmk-3,
pmp-1, pmp-5, pmr-1, pms-2, pmt-2, pnk-4, pno-1, pnp-1, pod-2, pold-2, pole-2, pole-4, polg-1, polh-1, polk-1, poml-4, popl-5, pos-1, pot-3, pph-4.2, ppk-1, ppm-1.A, ppm-1.D, ppm-1.H, pps-1,
ppw-1, ppw-2, pqbp-1.1, pqbp-1.2, pqe-1, pqm-1, pqn-15, pqn-18, pqn-22, pqn-24, pqn-25, pqn-26, pqn-27, pqn-29, pqn-36, pqn-48, pqn-54, pqn-57, pqn-63, pqn-73, pqn-74, pqn-76, pqn-78, pqn-79, pqn-8,
pqn-80, pqn-82, pqn-83, pqn-89, pqn-92, pqn-96, prdm-14, prdx-2, prel-1, prk-1, prkl-1, prmt-4, prmt-6, prmt-7, pro-1, pro-2, pros-1, prp-21, prp-3, prp-31, prp-4, prp-6, prp-8, prx-1, prx-12,
prx-14, prx-2, prx-5, prx-6, psa-3, psf-1, psf-3, psme-3, pssy-2, pst-1, pst-2, pstk-1, ptc-3, ptd-2, ptp-3, ptp-4A2, ptp-8, ptpn-22, ptr-10, ptr-15, ptr-18, ptr-20, ptr-21, ptr-22, ptr-24,
ptr-3, ptr-6, ptrg-1, puf-12, puf-7, puf-8, puf-9, pugs-1, pugs-10, pugs-11, pugs-6, pup-3, pus-1, pvf-1, pxd-1, pxl-1, pxn-2, pyc-1, pycr-4, pygo-1, pyk-1, pyp-1, R01B10.3, R01E6.7, R01H2.1,
R01H2.7, R02C2.1, R02D5.3, R02D5.6, R02E12.4, R02E4.3, R02F11.10, R02F2.1, R03A10.5, R03C1.1, R03G8.1, R03G8.3, R03G8.4, R03H10.6, R03H10.7, R04A9.1, R04A9.6, R04B3.1, R04B3.2, R04B5.1, R04B5.11, R04B5.5, R04B5.6, R04D3.2, R04E5.7,
R04E5.8, R04F11.2, R05A10.5, R05C11.2, R05D11.9, R05D3.12, R05D7.1, R05D7.7, R05G6.11, R05G6.4, R05G6.5, R05G9.3, R05G9.5, R05G9R.1, R05H10.1, R05H5.3, R05H5.4, R05H5.7, R06A10.1, R06A10.3, R06A10.5, R06B10.2, R06C1.4, R06C1.6, R06F6.12,
R06F6.8, R07B1.11, R07B1.13, R07B1.6, R07B1.7, R07B1.9, R07B7.10, R07B7.2, R07B7.6, R07B7.8, R07B7.9, R07C12.1, R07C12.2, R07C12.3, R07C12.4, R07D5.2, R07E3.4, R07E3.6, R07E3.7, R07E4.1, R07E4.3, R07E4.5, R07E5.4, R07E5.5, R07E5.6,
R07G3.8, R07H5.11, R07H5.9, R08A2.1, R08A2.2, R08A2.5, R08A2.7, R08C7.1, R08C7.11, R08C7.12, R08C7.5, R08C7.8, R08D7.5, R08D7.7, R08E3.3, R08E5.1, R08E5.4, R08F11.1, R08F11.7, R09A1.3, R09A8.2, R09A8.5, R09D1.13, R09E10.1, R09E10.13,
R09E10.2, R09E10.8, R09E12.9, R09H10.1, R09H10.2, R09H10.5, R102.3, R102.4, R102.8, R105.1, R106.1, R106.5, R10D12.10, R10D12.6, R10E11.6, R10E11.9, R10E4.3, R10E4.9, R10E8.1, R10E8.3, R10E8.6, R10H1.1, R11.3, R119.3, R11A8.1,
R11D1.1, R11D1.2, R11D1.3, R11D1.7, R11E3.1, R11G1.2, R11G1.7, R11G10.3, R11H6.2, R11H6.5, R12A1.3, R12B2.2, R12B2.6, R12B2.8, R12C12.6, R12E2.11, R12E2.13, R12E2.14, R12E2.15, R12E2.8, R12G8.1, R13A1.1, R13A1.7, R13A5.11, R13D11.11,
R13H4.2, R144.19, R144.3, R148.3, R148.4, R151.1, R151.8, R155.3, R160.10, R160.2, R160.3, R160.4, R160.6, R186.8, R52.4, R52.6, R53.4, R53.8, R74.2, R74.8, rab-11.1, rab-11.2, rab-28, rab-3, rab-33,
rab-5, rabi-1, rabn-5, rabr-3, rabr-4, rabx-5, rack-1, rad-50, rad-54.B, rad-54.L, rad-54.L2, rae-1, ral-1, ram-2, ram-5, ran-1, ran-4, rap-2, rap-3, rars-1, rars-2, rba-1, rbc-1, rbc-2, rbd-1,
rbf-1, rbg-2, rbg-3, rbm-12, rbm-17, rbm-25, rbm-28, rbm-3.2, rbm-39, rbm-42, rbm-5, rbmx-2, rbpl-1, rbx-1, rbx-2, rcan-1, rcat-1, rcor-1, rcq-5, rde-10, rde-2, rde-3, rde-8, rdl-1, ref-2,
rege-1, rei-1, reps-1, rer-1, rev-3, rfc-1, rfc-3, rfl-1, rft-1, rfth-1, rga-1, rga-2, rga-4, rga-9, rgr-1, rgs-11, rgs-2, rgs-3, rgs-4, rgs-6, rhr-1, ribo-1, ric-4, ric-7, rict-1,
rif-1.2, rig-1, rig-3, rig-4, rig-6, rike-1, ril-2, rimb-1, rip-1, rips-1, rme-2, rme-4, rme-8, rmh-1, rmif-2, rml-5, rnf-1, rnf-121, rnf-126, rnf-145, rnh-1.3, rnh-2, rnp-1, rnp-3, rnp-4,
rnp-6, rnr-1, rnr-2, rnst-2, rnt-1, rol-1, rol-3, rol-6, rom-2, rom-4, rotr-1, rpa-3, rpac-40, rpap-2, rpap-3, rpb-12, rpb-2, rpb-3, rpb-4, rpb-5, rpb-6, rpb-9, rpc-1, rpc-2, rpl-12,
rpl-21, rpl-22, rpl-23, rpl-23A.2, rpl-26, rpl-28, rpl-34, rpl-35, rpl-37A, rpl-42, rpl-5, rpl-7, rpl-8, rplp-1, rpm-1, rpms-1, rpn-1, rpn-11, rpn-12, rps-10, rps-15, rps-15A, rps-18, rps-2, rps-21,
rps-23, rps-24, rps-3, rps-3A, rps-5, rps-8, rps-9, rpsa-1, rpt-6, rpy-1, rrf-1, rsa-1, rsa-2, rsd-3, rsd-6, rsef-1, rsf-1, rskd-1, rskn-1, rsks-1, rsp-4, rsp-5, rsp-6, rsu-1, rtcb-1,
rtfo-1, rtkn-1, ruvb-1, sac-2, sacm-1L, sago-1, sago-2, sahd-1, samp-1, sams-3, sap-140, sar-1, sars-1, sas-1, sav-1, sax-1, sax-7, sbp-1, sbsp-1, scav-5, scav-6, scl-1, scl-10, scl-14, scl-21,
scl-23, scl-24, scl-25, scl-26, scl-5, scl-6, scl-8, scly-1, scrm-2, scrm-7, scrt-1, scvp-1, sdc-1, sdc-3, sdha-1, sdhd-1, sdpn-1, sds-22, sdz-10, sdz-11, sdz-12, sdz-13, sdz-14, sdz-15, sdz-18,
sdz-2, sdz-20, sdz-23, sdz-24, sdz-26, sdz-27, sdz-3, sdz-30, sdz-34, sdz-38, sdz-5, sdz-6, sdz-9, sea-1, seb-3, sec-11, sec-23, sec-24.1, sec-3, sec-61.A, sec-62, sec-8, seip-1, sek-3, sek-4,
sek-5, sek-6, sel-10, sel-11, sel-13, sel-9, selt-1.2, sem-4, semo-1, sepa-1, ser-2, ser-3, ser-4, ser-5, ser-6, serp-1.1, serp-1.2, serr-1, set-17, set-18, set-19, set-2, set-20, set-21, set-22,
set-23, set-24, set-25, set-28, set-29, set-32, seu-1, sex-1, sfa-1, sfrp-1, sftb-1, sftd-3, sfxn-1.1, sfxn-1.2, sfxn-1.4, sfxn-2, sgca-1, sgcb-1, sgk-1, sgo-1, sgt-1, shc-2, shc-3, shw-1, sid-5,
sip-1, sipa-1, sir-2.1, sir-2.2, sir-2.3, sir-2.4, skih-2, skp-1, skpt-1, skr-12, skr-13, skr-16, skr-17, skr-19, skr-21, skr-4, skr-8, slc-17.1, slc-17.5, slc-17.7, slc-17.8, slc-25A10, slc-25A18.1, slc-25A18.2, slc-25A26,
slc-25A51, slc-30A9, slc-36.4, slc-36.5, slc-5A12, slc-9B.1, slcf-1, slcr-46.1, slcr-46.3, slfl-4, slo-1, slr-2, slrp-1, slx-1, sly-1, sma-1, sma-10, sma-3, sma-4, sma-5, sma-6, smap-1, smc-6, smcl-1, smcr-8

Transcription factor: unc-86 (Transcription factor unc-86)
